Organism: Xenopus laevis
Source: Alliance of Genome Resources disease annotations
Evidence codes: IEA electronic annotation

Associated genes (2):
- krasl.L (KRAS proto-oncogene, GTPase like L homeolog): implicated via orthology, IEA based on KRAS (Hsa)
- krasl.S (KRAS proto-oncogene, GTPase like S homeolog): implicated via orthology, IEA based on KRAS (Hsa)

Disease: pancreatic mucinous cystadenoma
Identifier: DOID:7235
Synonyms: pancreatic mucinous cystic neoplasm
Parent terms: is a pancreatic cystadenoma
